microRNA set: GO0006544 glycine metabolic process
Species: Mus musculus
Database: miEAA, miRWalk GO mature

microRNAs (2):
- mmu-miR-362-5p
- mmu-miR-30e-5p
